Kinase: JAK2 (Janus kinase 2)
Species: Homo sapiens
Database: KEA3, PhosphoNetworks.rawKSI library
Content: substrates found on protein microarrays (PhosphoNetworks)

Substrates (97):
- ABI2 (abl interactor 2)
- ARHGAP20 (Rho GTPase activating protein 20)
- ASAP3 (ArfGAP with SH3 domain, ankyrin repeat and PH domain 3)
- AURKC (aurora kinase C)
- BPNT1 (3'(2'), 5'-bisphosphate nucleotidase 1)
- C19orf25 (chromosome 19 open reading frame 25)
- CCM2 (CCM2 scaffold protein)
- CHEK1 (checkpoint kinase 1)
- CHEK2 (checkpoint kinase 2)
- CRY1 (cryptochrome circadian regulator 1)
- CSAG2 (CSAG family member 2)
- CSNK1G2 (casein kinase 1 gamma 2)
- CSRP3 (cysteine and glycine rich protein 3)
- CSTF2T (cleavage stimulation factor subunit 2 tau variant)
- CTTN (cortactin)
- CXXC1 (CXXC finger protein 1)
- DAZAP1 (DAZ associated protein 1)
- DRAM1 (DNA damage regulated autophagy modulator 1)
- DUSP11 (dual specificity phosphatase 11)
- EXOSC7 (exosome component 7)
- FEV (FEV transcription factor, ETS family member)
- FGR (FGR proto-oncogene, Src family tyrosine kinase)
- FOXN3 (forkhead box N3)
- GADD45A (growth arrest and DNA damage inducible alpha)
- GPBP1L1 (GC-rich promoter binding protein 1 like 1)
- GRK5 (G protein-coupled receptor kinase 5)
- HLCS (holocarboxylase synthetase)
- HSFX1 (heat shock transcription factor family, X-linked 1)
- KCNIP2 (potassium voltage-gated channel interacting protein 2)
- KHDRBS2 (KH RNA binding domain containing, signal transduction associated 2)
- KLHL25 (kelch like family member 25)
- LARP6 (La ribonucleoprotein 6, translational regulator)
- LIG1 (DNA ligase 1)
- MAFF (MAF bZIP transcription factor F)
- MAGEA12 (MAGE family member A12)
- MAGEA9 (MAGE family member A9)
- MAGEB6 (MAGE family member B6)
- MAP4K5 (mitogen-activated protein kinase kinase kinase kinase 5)
- MAPK12 (mitogen-activated protein kinase 12)
- MAPK7 (mitogen-activated protein kinase 7)
- MDFI (MyoD family inhibitor)
- MDM4 (MDM4 regulator of p53)
- MED28 (mediator complex subunit 28)
- MIS18BP1 (MIS18 binding protein 1)
- MLX (MAX dimerization protein MLX)
- MTA1 (metastasis associated 1)
- NACC2 (NACC family member 2)
- NCAPG (non-SMC condensin I complex subunit G)
- NCBP2 (nuclear cap binding protein subunit 2)
- NELFA (negative elongation factor complex member A)
- NFATC4 (nuclear factor of activated T cells 4)
- NOC2L (NOC2 like nucleolar associated transcriptional repressor)
- NOL7 (nucleolar protein 7)
- NUP107 (nucleoporin 107)
- NUP133 (nucleoporin 133)
- OLIG3 (oligodendrocyte transcription factor 3)
- ORC1 (origin recognition complex subunit 1)
- ORC4 (origin recognition complex subunit 4)
- OTUD7B (OTU deubiquitinase 7B)
- PBX2 (PBX homeobox 2)
- PDS5A (PDS5 cohesin associated factor A)
- PER1 (period circadian regulator 1)
- PHB2 (prohibitin 2)
- PHKG2 (phosphorylase kinase catalytic subunit gamma 2)
- POLR2D (RNA polymerase II subunit D)
- PRDM1 (PR/SET domain 1)
- PRIM2 (DNA primase subunit 2)
- PRKACA (protein kinase cAMP-activated catalytic subunit alpha)
- PRKD2 (protein kinase D2)
- PRPF3 (pre-mRNA processing factor 3)
- PTBP1 (polypyrimidine tract binding protein 1)
- PUM1 (pumilio RNA binding family member 1)
- RBM17 (RNA binding motif protein 17)
- RET (ret proto-oncogene)
- RIPK3 (receptor interacting serine/threonine kinase 3)
- RPA1 (replication protein A1)
- RPS6KA2 (ribosomal protein S6 kinase A2)
- SFMBT1 (Scm like with four mbt domains 1)
- SHC3 (SHC adaptor protein 3)
- SMAD3 (SMAD family member 3)
- SNAI1 (snail family transcriptional repressor 1)
- SNCA (synuclein alpha)
- SNRPB (small nuclear ribonucleoprotein polypeptides B and B1)
- SOX10 (SRY-box transcription factor 10)
- SOX30 (SRY-box transcription factor 30)
- SRSF4 (serine and arginine rich splicing factor 4)
- SSBP3 (single stranded DNA binding protein 3)
- STK16 (serine/threonine kinase 16)
- UPK3A (uroplakin 3A)
- VAMP4 (vesicle associated membrane protein 4)
- WDR45B (WD repeat domain 45B)
- WT1 (WT1 transcription factor)
- ZBTB12 (zinc finger and BTB domain containing 12)
- ZBTB44 (zinc finger and BTB domain containing 44)
- ZIC4 (Zic family zinc finger 4)
- ZNF496 (zinc finger protein 496)
- ZSCAN20 (zinc finger and SCAN domain containing 20)
